Organism: Danio rerio
Source: Alliance of Genome Resources disease annotations
Evidence codes: IEA electronic annotation

Associated genes (1):
- clcn7 (Cl-/H+ antiporter 7): implicated via orthology, IEA based on CLCN7 (Hsa), Clcn7 (Mmu)

Disease: autosomal dominant osteopetrosis 2
An osteopetrosis characterized by autosomal dominant inheritance of sclerosis predominantly involving the spine, the pelvis, and the skull base, bone fragility and dental abscesses that has material basis in mutation in the CLCN7 gene on chromosome 16p13.
Identifier: DOID:0110938
Synonyms: Albers-Schonberg osteopetrosis; autosomal dominant osteopetrosis type 2; autosomal dominant osteopetrosis, type II; OPTA2
Parent terms: is a autosomal dominant disease; is a spinal disease; is a osteopetrosis
